# MAP kinase kinase kinase kinase activity (GO:0008349)

Organism: Mus musculus
Source: miEAA, GO Annotations indirect mature

microRNAs (33):
- mmu-let-7b-5p
- mmu-miR-1306-5p
- mmu-miR-136-5p
- mmu-miR-143-3p
- mmu-miR-149-5p
- mmu-miR-17-5p
- mmu-miR-181a-5p
- mmu-miR-1a-3p
- mmu-miR-206-3p
- mmu-miR-216a-5p
- mmu-miR-216b-5p
- mmu-miR-297a-5p
- mmu-miR-3064-5p
- mmu-miR-3085-3p
- mmu-miR-326-3p
- mmu-miR-329-3p
- mmu-miR-330-5p
- mmu-miR-340-5p
- mmu-miR-34b-5p
- mmu-miR-362-3p
- mmu-miR-466d-5p
- mmu-miR-466f
- mmu-miR-466f-5p
- mmu-miR-466h-5p
- mmu-miR-466i-3p
- mmu-miR-466i-5p
- mmu-miR-466j
- mmu-miR-466k
- mmu-miR-466l-5p
- mmu-miR-466m-5p
- mmu-miR-466n-5p
- mmu-miR-669m-5p
- mmu-miR-706
